1,3-beta-D-glucan synthase activity
Nakaseomyces glabratus CBS 138, Gene Ontology annotations

Catalysis of the reaction: UDP-glucose + [(1->3)-beta-D-glucosyl](n) = UDP + [(1->3)-beta-D-glucosyl](n+1).

Identifier: GO:0003843
Synonyms: beta-1,3-glucan synthase activity; callose synthase activity
Parent terms: is a UDP-glucosyltransferase activity
Aspect: molecular function
Evidence codes: IEA electronic annotation

Genes annotated directly (1):
- FKS3 (putative 1,3-beta-D-glucan synthase): enables, IEA
